C3HC4-type RING finger domain binding (GO:0055131)
Mus musculus, miEAA, GO Annotations indirect mature

microRNAs (9):
mmu-miR-124-3p, mmu-miR-1968-5p, mmu-miR-1a-3p, mmu-miR-3102-3p, mmu-miR-365-3p, mmu-miR-421-5p, mmu-miR-5135, mmu-miR-669h-3p, mmu-miR-669k-3p
